Organism: Homo sapiens
Source: Probes & Drugs

Targets (4):
- CYP1A2 (cytochrome P450 family 1 subfamily A member 2): biochemical pActivity 6.1
- CYP2C19 (cytochrome P450 family 2 subfamily C member 19): biochemical pActivity 6.4
- CYP3A4 (cytochrome P450 family 3 subfamily A member 4): biochemical pActivity 5.9
- RET (ret proto-oncogene): biochemical pActivity 5.0

Compound: AMITRIPTYLINOXIDE
